Organism: Rattus norvegicus
Source: Gene Ontology annotations
Aspect: biological process
Evidence codes: ISO sequence orthology

Genes annotated directly (5):
- Cntnap2 (contactin associated protein 2): involved in, ISO
- Kcnq2 (potassium voltage-gated channel subfamily Q member 2): acts upstream of or within, ISO
- Kcnq3 (potassium voltage-gated channel subfamily Q member 3): acts upstream of or within, ISO
- Scn11a (sodium voltage-gated channel alpha subunit 11): involved in, ISO
- Sod1 (superoxide dismutase 1): acts upstream of or within, ISO

GO term: action potential initiation
The initiating cycle of an action potential. In vertebrate neurons this typically occurs at an axon hillock. Not all initiated axon potentials propagate.
Identifier: GO:0099610
Synonyms: action potential firing; action potential triggering
Parent terms: is a action potential
